# SH3 domain binding (GO:0017124)

Organism: Caenorhabditis elegans
Source: WormEnrichr library GO Molecular Function GeneRIF
Set type: genes linked to the term through PubMed papers that mention both

Genes (11):
ajm-1, nlg-1, dlg-1, unc-89, lim-9, scpl-1, unc-57, soc-1, rga-6, unc-103, let-413
